Hypoparathyroidism
Homo sapiens, Harmonizome dataset DisGeNET Gene-Disease Associations

A parathyroid gland disease characterized by decreased function of parathyroid glands with underproduction of parathyroid hormone (PTH), leading to abnormally low ionized calcium levels in the blood. (Human Disease Ontology, DOID_11199)

Link: https://www.disgenet.org/browser/0/1/0/C0020626
Set type: disease
Association: gene-disease associations curated from genetic association studies
Measurement: genetic association by data aggregation from genome-wide association and other genetic association studies

Genes (86):
ADRA2B, PTH, IRX5, POF1B, EDNRA, ABCC6, TRIM13, NLRP5, MT-CO3, TBCE, STS, FHL1, PHPT1, CXADR, MT-ND5, CGA, PTH1R, ACKR3, NKX2-1, SEC24C, CALCA, ARR3, AGA, DIAPH2, HSP90AA1,
COL4A5, AP2S1, GNA11, UFD1, PTMS, TRPM6, HBB, SOX3, HADHA, CORO7, ADH1A, ST8SIA4, MT-CO1, COMT, QRSL1, MCF2, CTLA4, MT-ND6, NUDT11, RREB1, NSUN2, HADHB, MT-ND4, ADRA1A, COASY,
MT-ND1, BRS3, HIRA, CXCR6, JMJD1C, FGF23, GATA3, GCM2, VDR, LIG4, PRKAR1A, CLDN14, CASR, GP1BB, DGCR2, CHD7, SPG7, PTHLH, MT-CO2, ARVCF, NR1I3, TBX1, SEA, ASAH1, PTPN22,
ESR1, ATP7B, FAM111A, SSTR4, PTRH1, GPR42, FMR1, TCF21, TBX2, AIRE, LPAR2
